Organism: Gallus gallus
Source: Gene Ontology annotations
Aspect: molecular function
Evidence codes: EXP inferred from experiment; IBA biological aspect of ancestor; IDA direct assay; IEA electronic annotation; IMP mutant phenotype; ISS sequence or structural similarity; TAS traceable author statement

Genes annotated directly (9):
- HIPK2: enables, IBA
- DYRK2: enables, ISS; IEA
- SYK: enables, IMP PMID:11434777; TAS; IEA; IBA
- NTRK2: enables, EXP PMID:8670834; IEA
- EPHB2 (EPH receptor B2): enables, TAS; IEA
- SRC: enables, EXP PMID:11466320; IEA
- CLK4: enables, IBA
- HIPK3: enables, IBA
- PTK2: enables, IMP PMID:15340073; IDA PMID:1594631; IMP PMID:23393139; IEA; 1 more

Genes annotated directly: enables, IEA (81):
- A0A8V0ZRX3
- A0A8V0ZUU8
- ALK
- AXL
- BAZ1B (bromodomain adjacent to zinc finger domain 1B)
- BLK
- BMX
- CSF1R (colony stimulating factor 1 receptor)
- DDR1
- DDR2
- DDR2L
- DSTYK
- EPHA1 (EPH receptor A1)
- EPHA2 (EPH receptor A2)
- EPHA3 (EPH receptor A3)
- EPHA4 (EPH receptor A4)
- EPHA5 (EPH receptor A5)
- EPHA6 (EPH receptor A6)
- EPHA8 (EPH receptor A8)
- EPHB1 (EPH receptor B1)
- EPHB3 (EPH receptor B3)
- EPHB6 (EPH receptor A7)
- ERBB2
- ERBB3
- ERBB4
- FGFR1 (fibroblast growth factor receptor 1)
- FGFR2 (fibroblast growth factor receptor 2)
- FGFR3 (fibroblast growth factor receptor 3)
- FGFR4 (fibroblast growth factor receptor 4)
- FGR
- FLT1
- FLT3
- FLT4
- FRK
- HCK
- IGF1R (insulin like growth factor 1 receptor)
- INSR (insulin receptor)
- INSRR (insulin receptor related receptor)
- ITK
- JAK1
- JAK3
- KDR
- KIT
- LMTK2
- LTK
- LYN
- MAP2K2
- MATK
- MERTK
- MET
- MST1R (macrophage stimulating 1 receptor)
- MTOR (mechanistic target of rapamycin)
- MUSK
- NEK10
- NTRK1
- NTRK3
- PDGFRA (platelet-derived growth factor receptor, alpha polypeptide)
- PDGFRB (platelet derived growth factor receptor beta)
- PEAK1
- PLK4
- PRAG1 (PEAK1 related, kinase-activating pseudokinase 1)
- PTK2B
- PTK6
- PTK7
- RET (ret proto-oncogene)
- ROR1
- ROR2
- RPS6KA5
- RYK
- STYK1
- TEC
- TEK
- TESK1
- TESK2
- TIE1
- TTBK1
- TXK
- TYK2
- VEGFRKDRL (vascular endothelial growth factor receptor kdr-like)
- VRK3
- YES1

Genes annotated directly: enables, IEA; ISS (8):
EGFR, JAK2, CSK, FYN, ROS1, LCK, BTK, EPHA7

Genes annotated directly: enables, IEA; IBA (7):
FES AATK FER ZAP70 TNK2 ABL2 ABL1

Genes annotated directly: enables, IBA; IEA (4):
CLK1, WEE2, CLK3, WEE1

Further genes annotated to more specific terms (10):
PKDCCA, EFEMP1, NRP1, PKDCCB, MELK, RIPK2, NRP2, EPHA10, FGFRL1, EIF2AK3

GO term: protein tyrosine kinase activity
Catalysis of the reaction: ATP + a protein tyrosine = ADP + protein tyrosine phosphate.
Identifier: GO:0004713
Synonyms: protein-tyrosine kinase activity
Parent terms: is a protein kinase activity
Child terms with annotated genes: transmembrane receptor protein tyrosine kinase activity (56); non-membrane spanning protein tyrosine kinase activity (41); histone H3Y41 kinase activity (1); histone H2AXY142 kinase activity (1)
